Organism: Rattus norvegicus
Source: Gene Ontology annotations
Aspect: biological process
Evidence codes: IEA electronic annotation; IMP mutant phenotype; ISO sequence orthology

Genes annotated directly (4):
- Has2 (hyaluronan synthase 2): involved in, IMP PMID:27094859
- Notch1 (notch receptor 1): involved in, IEA; ISO
- Agt (angiotensinogen): involved in, ISO
- Tie1 (tyrosine kinase with immunoglobulin-like and EGF-like domains 1): acts upstream of, ISO

Further genes annotated to more specific terms (23):
Tgfbr3 Tgfbr1 Mir145 Mir19a Mir9-2 Mir9-3 Smad3 Rgcc Sox9 Mir27b Smad4 Mir9-1 Pparg Mir18a Mir19b2 Ndrg4 Mir98 Tgfb1 Mad2l2 Popdc1 Antxr1 Mir19b1 Emilin1

GO term: regulation of extracellular matrix assembly
Any process that modulates the frequency, rate or extent of extracellular matrix assembly.
Identifier: GO:1901201
Parent terms: is a regulation of cellular component biogenesis; is a regulation of extracellular matrix organization
Regulates: regulates extracellular matrix assembly
Child terms with annotated genes: negative regulation of extracellular matrix assembly (13); positive regulation of extracellular matrix assembly (12)
